arntl
Homo sapiens, Harmonizome dataset GeneRIF Biological Term Annotations

aryl hydrocarbon receptor nuclear translocator-like. The protein encoded by this gene is a basic helix-loop-helix protein that forms a heterodimer with CLOCK. This heterodimer binds E-box enhancer elements upstream of Period (PER1, PER2, PER3) and Cryptochrome (CRY1, CRY2) genes and activates transcription of these genes. PER and CRY proteins heterodimerize and repress their own transcription by interacting in a feedback loop with CLOCK/ARNTL complexes. Defects in this gene have been linked to infertility, problems with gluconeogenesis and lipogenesis, and altered sleep patterns. Several transcript variants encoding different isoforms have been found for this gene. [provided by RefSeq, Jul 2014] (NCBI Entrez Gene Database, 406)

Set type: biological term
Association: gene-biological term associations from literature-supported statements describing functions of genes
Measurement: association by literature curation

Genes (6):
BMAL1 CDH13 MUC3A NPAS2 SERPINE1 TP53
